congenital myasthenic syndrome 6
Saccharomyces cerevisiae S288C, Alliance of Genome Resources disease annotations

A congenital myasthenic syndrome characterized by autosomal recessive inheritance of a presynaptic defect resulting in onset of muscle weakeness in infancy or early childhood and a tendency to have sudden apneic episodes that has material basis in homozygous or compound heterozygous mutation in the CHAT gene on chromosome 10q.

Identifier: DOID:0110671
Synonyms: CHAT-related condition; CMS1A2; CMS6; CMSEA; CMS Ia2; congenital myasthenic syndrome 6, presynaptic
Parent terms: is a autosomal recessive disease; is a congenital myasthenic syndrome; is a myasthenia gravis; is a Apnea
Evidence codes: IEA electronic annotation

Associated genes (1):
- CAT2 (carnitine O-acetyltransferase CAT2): implicated via orthology, IEA based on CHAT (Hsa); IEA based on CHAT (Hsa), Chat (Mmu)
